# STK38 (serine/threonine kinase 38)

Organism: Homo sapiens
Source: KEA3, STRING.bind library
Content: physical partners from STRING

Interacting proteins (18):
CDC42, FKBP2, FRY, FRYL, MOB1A, MOB1B, MOB2, MOB3A, MOB3B, MOB3C, RAC1, RAC2, RAC3, RHOA, RHOB, RHOC, S100B, TRAF3
